hsa-miR-192-3p
Homo sapiens, DIANA-TarBase v9

Targets supported by HITS-CLIP (238):
ACIN1, ACLY, ACTB, AFTPH, AGTPBP1, AIFM1, AKAP11, ANGEL2, ANKRD12, ANPEP, AP2M1, APLP1, AQP4, ARF1, ARFGEF3, ARHGAP32, ARPP19, ASH1L, ATG2B, ATG4A, ATG9A, ATP2A2, BIRC6, BMPR2, C8orf76,
CAB39, CBLN2, CBR4, CCDC112, CCNT1, CEP350, CHD7, CHURC1-FNTB, CLPTM1, CNOT7, COX7B, CPSF6, CTCF, CUL5, DCAF10, DECR1, DEGS1, DNAJC5, DOCK4, DOP1A, DYNC1H1, EDIL3, EGLN2, EIF4A2, ENSG00000283761,
ENSG00000284057, ERBB4, ERMARD, ETFA, ETNK1, EXT2, FAM222B, FBXO45, FKBP1B, FLII, FLNA, FMR1, FNBP4, FNTB, FOCAD, FUT8, FZD3, G3BP1, GABRA2, GDI2, GFPT1, GLMN, GMFB, GUF1, HECTD2,
HEPACAM, HIPK1, HIVEP2, HNRNPA2B1, HNRNPH2, HNRNPR, HSP90AB1, ID2, IL6ST, INTS3, ITGB8, JMY, KAT2B, KCNK1, KDM5C, KHSRP, KIAA0319L, KIF1B, KIF21A, KIF5C, KLHL15, KLHL32, KMT2C, KMT2D, KSR2,
LEMD3, LGALS8, LMBRD1, LPGAT1, LSM14B, MADD, MAP4K4, MAP7, MATR3, MEAF6, MED17, MFSD2B, MGAT5, MIEN1, MPRIP, MT-ND5, MTARC2, NBEAL1, NCOA1, NCOA4, NEK4, NEO1, NFKBIZ, NOC3L, NOVA1,
NPTN, NUP98, OSBPL11, PACSIN1, PDCD4, PDCD6IP, PHC1, PHF3, PIM1, PLCB1, PLEKHM2, PLS3, PMPCB, POGZ, PPFIA1, PPM1A, PPP1CB, PPP1R12A, PPP3CB, PPP6R3, PREX2, PRKAA1, PRKAR2B, PSD3, PSMB2,
PSMC6, PSMD1, PSMD2, PURB, RAB4B-EGLN2, RAB6A, RAB6B, RAB6C, RABGAP1L, RALBP1, RANBP6, RAP1GDS1, RBM17, RFX3, RLF, RPL8, RRM2B, RSRC2, RTCB, RTF1, RYR2, SAP18, SATB1, SCAF11, SCN2A,
SEC22B, SEC62, SIKE1, SLC1A1, SLC1A3, SLC25A24, SLC25A40, SLC40A1, SLC5A3, SLC71A1, SLC7A1, SMC1A, SMG1, SMIM13, SPEG, SPPL2A, SRPX, SRSF10, STAM2, SUPT20H, SYNE1, SYT1, TADA2A, TAF1L, TAOK1,
TBC1D15, TCAIM, TET1, TF, TLK1, TLN1, TM9SF2, TMEM178B, TMF1, TNPO2, TRAF4, TRIM33, TRPM7, TTN, UBE2K, UBE2W, UEVLD, UGT8, UNC13A, USH2A, VAPA, VCP, WDR11, WDR17, XYLT2,
YIF1B, YTHDC1, YWHAH, ZC3H18, ZDBF2, ZDHHC2, ZFHX4, ZFP91-CNTF, ZHX1, ZHX1-C8orf76, ZNF664, ZNF98, ZSWIM6

Targets supported by HITS-CLIP, PAR-CLIP (12):
ANP32A, YWHAB, PPTC7, MLLT10, ZFP91, CHD9, MARCHF6, NNT, GOT2, KDM6A, CKAP5, FBXO21

Targets supported by PAR-CLIP (187):
VANGL1, SCP2, TMEM184C, HIVEP1, ZNF740, KLHDC2, MTPN, TBCE, UBR4, CCNT2, SEC24C, SF1, SMC3, PURA, DYRK2, RPL11, MARK2, PPP2CB, TET3, NSD3, CCT5, DVL3, ZNF670, KIAA0232, SNRK,
MARCHF7, CCNE2, SAT1, FHDC1, LDLR, PKN2, KANSL1, MOSMO, RIF1, NUP42, ZNF302, ITGB5, JAM3, CTBP1, USP47, ITPRIP, CCDC91, ECHDC1, EFR3A, ZC3H7B, SLC9A1, SETD2, RRM1, PLK1, IFT172,
PATL1, NACC1, NUP58, TUBA1C, HSP90AA1, ZZEF1, ZMYM2, DDX49, POF1B, FRS2, RACK1, FIGNL1, TMEM106C, YTHDF3, TMEM258, MMD, TOE1, STOM, FBXO31, SERPINH1, HMGCS1, LYRM4, POFUT1, BRD2, DDX3X,
POU2F1, MRPS30, PMP22, HNRNPA1, VLDLR, COPS7A, RO60, TBC1D20, MAML2, PAPPA, AGO2, NUP155, SARAF, YTHDF1, PSMC4, SELENOF, UVRAG, ZDHHC5, UHMK1, ZC3H12C, TSNAX, ATF2, ICE1, KIRREL1, ZBTB34,
MARCHF9, HNRNPAB, NFATC3, RIN2, CNOT1, ADH5, PRPF8, PAN3, PRSS23, ZBTB37, GGA3, SIK3, THAP12, TRIB1, PABPN1, TRMT10A, POLE3, NUCKS1, TMOD3, GCNA, MCL1, NUP88, LMNB2, BRWD3, BCL9,
HNRNPL, SESN3, ITFG2, KDM6B, SPRED1, TENT5A, GFM1, CDV3, ZFP36L2, TMPPE, UBE2G1, CCNA2, EIF2AK1, ESD, CELF1, NRAS, ACTG1, HNRNPM, HSPD1, SLC35A4, ACTL6A, NBR1, GIT2, VAMP3, POGK,
RMDN3, RXRB, CLCN3, UBE2M, RHOBTB3, SREK1IP1, SLF2, ALG3, GOLPH3, SETD5, CALR, KCNJ2, SLC25A3, OXSM, PDXDC1, RICTOR, ITCH, RNF168, EIF3M, CCDC6, UGCG, YWHAZ, SCRIB, SLC11A2, NFAT5,
SGK1, ASB6, MN1, ARFGEF1, BCL11A, EDRF1, SLC38A2, LDLRAD3, PRPF3, TMEM35B, NETO2, KAT6A

Targets supported by qCLASH (4):
SSU72, PAICS, SOX9, HIPK2
